GO term: protein deubiquitination
Species: Nakaseomyces glabratus CBS 138
Database: Gene Ontology annotations
Description: The removal of one or more ubiquitin groups from a protein.
Identifier: GO:0016579
Synonyms: deubiquitination; protein deubiquitinylation; protein deubiquitylation
Parent terms: is a protein modification by small protein removal
Child terms with annotated genes: protein K11-linked deubiquitination (2); protein K63-linked deubiquitination (1); protein K48-linked deubiquitination (1)
Aspect: biological process
Evidence codes: IEA electronic annotation

Genes annotated directly: acts upstream of or within, IEA (10):
CAGL0A04477g, CAGL0G02563g, CAGL0G05247g, CAGL0H05335g, CAGL0H10186g, CAGL0I05522g, CAGL0I06765g, CAGL0J11352g, CAGL0L01639g, CAGL0L09174g

Further genes annotated to more specific terms (1):
- CAGL0M13783g
